# procentriole

Organism: Macaca mulatta
Source: Gene Ontology annotations
Aspect: cellular component
Evidence codes: IEA electronic annotation

A cellular structure that is the site of a developing centriole, which will become a microtubule organizing center. During the canonical pathway of centriole duplication that occurs during the cell division cycle, procentrioles grow at the proximal ends of both mother and daughter centrioles. In the newly divided cells, the original mother and daughter centrioles become mother centrioles while the procentrioles become the new daughter centrioles. Procentrioles can also arise from de novo pathways that occur in multiciliated cells. In ciliated epithelial cells, numerous procentrioles arise form electron dense material referred to as fibrous granules and deuterosomes. The pathway of procentriole formation in multiciliated protists appears to be similar to that in mammalian multiciliated epithelium. In sperm of primitive land plants, multiple procentrioles are formed from a blepharoplast giving rise to multicilated sperm cells.

Genes annotated directly (3):
- CEP152 (centrosomal protein 152): located in, IEA
- CEP192 (centrosomal protein 192): located in, IEA
- PLK4 (polo like kinase 4): located in, IEA

Identifier: GO:0120098
Parent terms: is a cellular anatomical structure; part of cytoplasm
